Organism: Danio rerio
Source: Gene Ontology annotations
Aspect: cellular component
Evidence codes: IBA biological aspect of ancestor; IEA electronic annotation

Genes annotated directly (2):
- adgrv1 (adhesion G protein-coupled receptor V1): is active in, IBA
- cib2 (calcium and integrin binding family member 2): is active in, IBA | located in, IEA

Genes annotated directly: located in, IEA (12):
si:ch211-176g13.8, fscn2a, myo3a, tspeara, whrna, espn, pcdh15b, pcdh15a, espnla, tspearb, espnlb, ripor2

Further genes annotated to more specific terms (4):
- myo1ca (myosin Ic, paralog a)
- myo1ha (myosin IHa)
- myo1cb (myosin Ic, paralog b)
- pdzd7b (PDZ domain containing 7b)

GO term: stereocilium
An actin-based protrusion from the apical surface of auditory and vestibular hair cells and of neuromast cells. These protrusions are supported by a bundle of cross-linked actin filaments (an actin cable), oriented such that the plus (barbed) ends are at the tip of the protrusion, capped by a tip complex which bridges to the plasma. Bundles of stereocilia act as mechanosensory organelles.
Identifier: GO:0032420
Parent terms: is a neuron projection; is a actin-based cell projection; part of stereocilium bundle
Child terms with annotated genes: stereocilium tip (1); stereocilium membrane (5)
